Organism: Homo sapiens
Source: miEAA, HMDD precursor

microRNAs (24):
hsa-let-7e, hsa-mir-126, hsa-mir-143, hsa-mir-145, hsa-mir-146a, hsa-mir-146b, hsa-mir-155, hsa-mir-195, hsa-mir-200c, hsa-mir-206, hsa-mir-21, hsa-mir-26b, hsa-mir-29a, hsa-mir-31, hsa-mir-335, hsa-mir-342, hsa-mir-4284, hsa-mir-4732, hsa-mir-491, hsa-mir-499a, hsa-mir-664b, hsa-mir-941-1, hsa-mir-941-3, hsa-mir-941-4

microRNA set: Colitis, Ulcerative
